Organism: Mus musculus
Source: RegNetwork

Targets (134):
Abcg4, Actl6a, Adam15, Adcyap1r1, Adgre4, Ankrd48, Arhgap26, Arid5b, Atg3, Atp11a, B2m, B3galnt2, Banp, Bcl11a, Bmx, Bzw2, Cadps, Carnmt1, Ccne1, Cdca7l, Cdk16, Cep57l1, Chn1, Clasp2, Cmtr1,
Cnot6l, Coro1b, Cxcr4, Cyp27b1, Dach2, Dmac1, Dpp4, Eif2a, Eif4a2, Eif4ebp1, Eny2, Epb41l1, Fam81a, Fat3, Fcho2, Fermt2, Fga, Fmn2, Gdpd2, Gnas, Gpc2, Gria4, Hira, Hmgb3, Hnf1b,
Homer1, Hoxa11, Hspa5, Il1a, Inpp5a, Jcad, Kcnmb4, Klhl41, Lgr4, Lhx8, Lin9, Lsamp, Macrod2, Mapk14, Mapk9, Mdh1, Mef2a, Mrpl46, Mtch1, Mup1, Mup11, Mup2, Myog, Nipsnap2, Noazfp,
Opn3, Parp16, Pcdh15, Pcp4, Pdcd5, Pex7, Pgk1, Phactr3, Phf1, Pim1, Pld3, Plekhb1, Polq, Prl2a1, Prpf4b, Prps1, Prr27, Pth1r, Pus7, Rab6a, Rbpms, Reep3, Rfx3, Scamp5, Scn9a,
Sdhc, Serpine2, Slc25a54, Stam, Stc2, Taf12, Tbc1d4, Tmed8, Tmem106c, Tmem254, Tmem45a, Tmem9, Tmprss11f, Trim2, Trim33, Ttc9c, Ttll13, Tuba4a, Ube2e1, Ube2e2, Unc5c, Usp15, Usp4, Utp4, Vmp1,
Wdr13, Wnt10b, Yeats4, Zc3h18, Zfand5, Zfhx2, Zfp106, Zfp474, Zfp691

Regulator: mmu-miR-463-3p
